# all-trans-nonaprenyl-diphosphate synthase (geranyl-diphosphate specific) activity

Organism: Canis lupus familiaris
Source: Gene Ontology annotations
Aspect: molecular function
Evidence codes: IEA electronic annotation

Catalysis of the reaction: 7 isopentenyl diphosphate + (2E)-geranyl diphosphate = all-trans-nonaprenyl diphosphate + 7 diphosphate.

Genes annotated directly (1):
- PDSS1 (decaprenyl diphosphate synthase subunit 1): contributes to, IEA

Identifier: GO:0052923
Parent terms: is a prenyl diphosphate synthase activity
